Organism: Danio rerio
Source: Gene Ontology annotations
Aspect: biological process
Evidence codes: IEA electronic annotation

Genes annotated directly: involved in, IEA (8):
- abcc9 (ATP binding cassette subfamily C member 9)
- p2rx4a (purinergic receptor P2X, ligand-gated ion channel, 4a)
- p2rx5 (purinergic receptor P2X, ligand-gated ion channel, 5)
- p2rx3b (purinergic receptor P2X, ligand-gated ion channel, 3b)
- p2rx8 (purinergic receptor P2X, ligand-gated ion channel, 8)
- abcc8b (ATP binding cassette subfamily C member 8b)
- p2rx3a (purinergic receptor P2X, ligand-gated ion channel, 3a)
- abcc8 (ATP binding cassette subfamily C member 8)

GO term: response to ATP
Any process that results in a change in state or activity of a cell or an organism (in terms of movement, secretion, enzyme production, gene expression, etc.) as a result of an ATP (adenosine 5'-triphosphate) stimulus.
Identifier: GO:0033198
Synonyms: response to adenosine 5'-triphosphate; response to adenosine triphosphate
Parent terms: is a response to purine-containing compound; is a response to organophosphorus; is a response to oxygen-containing compound
